GO term: B cell mediated immunity
Species: Rattus norvegicus
Database: Gene Ontology annotations
Description: Any process involved with the carrying out of an immune response by a B cell, through, for instance, the production of antibodies or cytokines, or antigen presentation to T cells.
Identifier: GO:0019724
Synonyms: B lymphocyte mediated immune effector process; B lymphocyte mediated immunity; B-cell mediated immune effector process; B-cell mediated immunity; B-lymphocyte mediated immune effector process; B-lymphocyte mediated immunity
Parent terms: is a lymphocyte mediated immunity; is a adaptive immune response based on somatic recombination of immune receptors built from immunoglobulin superfamily domains
Child terms with annotated genes: B cell antigen processing and presentation (1); peripheral B cell tolerance induction (1); immunoglobulin mediated immune response (89)
Aspect: biological process
Evidence codes: IEA electronic annotation; ISO sequence orthology

Genes annotated directly (7):
- Cd19 (CD19 molecule): involved in, ISO
- Cd40 (CD40 molecule): involved in, ISO
- Cd70 (Cd70 molecule): involved in, IEA; ISO
- Fas (Fas cell surface death receptor): acts upstream of or within, ISO
- Msh2 (mutS homolog 2): acts upstream of or within, ISO
- Pirb (paired Ig-like receptor B): acts upstream of or within, ISO
- Traf3ip2 (Traf3 interacting protein 2): involved in, ISO

Further genes annotated to more specific terms (88):
AABR07065781.1, AABR07065789.1, AABR07065812.2, AABR07065813.1, Aicda, Batf, Bcl10, Bcl3, Btk, C1qa, C1qb, C1qc, C1r, C1s, C2, C3, C4a, C4b, C5, Card9, Ccr6, Cd40lg, Cd74, Cd81, Cfb,
Cfh, Cr2, Crp, Csf2rb, ENSRNOG00000062820, ENSRNOG00000063341, ENSRNOG00000065040, ENSRNOG00000065406, ENSRNOG00000066926, ENSRNOG00000067643, ENSRNOG00000067766, ENSRNOG00000069940, ENSRNOG00000070415, ENSRNOG00000070986, Ercc1, Exo1, Exosc3, Exosc6, Fcer1a, Fcer1g, Fcer2, Fcgr1a, Fcgr2a, Fcgr2b, Fcgr3a,
Fcmr, Fcrlb, Hspd1, Igg-2a, Igh-6, Ighl4, Iglc1, Igll1, Il13ra2, Il2rb, Il4r, Il9, Il9r, Inpp5d, Irf7, Lig4, LOC103692741, LOC134481532, Mlh1, Msh6, Myd88, Nbn, Nfkbiz, Pcyt1a, Prkcd,
Rnf168, Rnf8, RT1-DMa, RT1-M3-1, Sanbr, Swap70, Tlr4, Tnfsf13, Trex1, Ung, Xrcc4, Zp2, Zp3
